Gene list: Osteomalacia
Species: Homo sapiens
Database: Enrichr library Rare Diseases GeneRIF Gene Lists
Set type: genes associated with a disease
Resource: https://www.ncbi.nlm.nih.gov/gene/about-generif

Genes (30):
ALPL, ALPP, CLCN5, CLCN7, CYP24A1, CYP3A4, DMP1, ERG, FAM20C, FGF2, FGF23, FGF7, FGFR1, FLI1, FN1, GNAS, HRAS, KL, MEPE, NCAM1, NR1I2, NRAS, PHEX, SFRP4, SLC34A3,
SOST, SPP1, SSTR2, TCIRG1, VDR
